# NIACIN

Organism: Homo sapiens
Source: Harmonizome dataset DGIdb Drug Targets 2026
Set type: drug
Association: protein-drug associations by data aggregation and curation
Measurement: association by data aggregation

Genes (15):
- QPRT (quinolinate phosphoribosyltransferase)
- NNMT (nicotinamide N-methyltransferase)
- DGAT2 (diacylglycerol O-acyltransferase 2)
- SIRT3 (sirtuin 3)
- HCAR2 (hydroxycarboxylic acid receptor 2)
- HCAR1 (hydroxycarboxylic acid receptor 1)
- HCAR3 (hydroxycarboxylic acid receptor 3)
- NR1H3 (nuclear receptor subfamily 1 group H member 3)
- SIRT1 (sirtuin 1)
- PARP1 (poly(ADP-ribose) polymerase 1)
- CYP2C9 (cytochrome P450 family 2 subfamily C member 9)
- CYP2C19 (cytochrome P450 family 2 subfamily C member 19)
- CYP1A2 (cytochrome P450 family 1 subfamily A member 2)
- CYP2D6 (cytochrome P450 family 2 subfamily D member 6 (gene/pseudogene))
- CYP3A4 (cytochrome P450 family 3 subfamily A member 4)

Link: https://dgidb.org/results?searchType=drug&searchTerms=NIACIN
